Organism: Homo sapiens
Source: Gene Ontology annotations
Aspect: biological process
Evidence codes: IDA direct assay; IEA electronic annotation; IMP mutant phenotype

Genes annotated directly (19):
- IRGM (immunity related GTPase M): involved in, IDA PMID:32715615
- BANF1 (barrier to autointegration nuclear assembly factor 1): involved in, IDA PMID:32792394
- PPP6C (protein phosphatase 6 catalytic subunit): involved in, IDA PMID:32474700
- SPSB3 (splA/ryanodine receptor domain and SOCS box containing 3): involved in, IDA PMID:38418882
- PRMT5 (protein arginine methyltransferase 5): involved in, IDA PMID:33762328
- AURKB (aurora kinase B): involved in, IDA PMID:33542149
- PELI2 (pellino E3 ubiquitin protein ligase family member 2): involved in, IDA PMID:38917796
- USP18 (ubiquitin specific peptidase 18): involved in, IDA PMID:38421872
- LYPLAL1 (lysophospholipase like 1): involved in, IDA PMID:37802025
- PCBP2 (poly(rC) binding protein 2): involved in, IDA PMID:35322803
- AKT1 (AKT serine/threonine kinase 1): involved in, IDA PMID:12172553; IDA PMID:26440888
- MIR4691 (microRNA 4691): involved in, IMP PMID:37403426
- ENPP3 (ectonucleotide pyrophosphatase/phosphodiesterase 3): involved in, IMP PMID:38749434; IEA
- SMPDL3A (sphingomyelin phosphodiesterase acid like 3A): involved in, IMP PMID:37890481; IEA
- ZDHHC18 (zDHHC palmitoyltransferase 18): involved in, IDA PMID:35438208
- PRKDC (protein kinase, DNA-activated, catalytic subunit): involved in, IDA PMID:33273464
- TREX1 (three prime repair exonuclease 1): involved in, IDA PMID:33476576
- AARS2 (alanyl-tRNA synthetase 2, mitochondrial): involved in, IDA PMID:39322678; IEA
- PARP1 (poly(ADP-ribose) polymerase 1): involved in, IDA PMID:35460603

GO term: negative regulation of cGAS/STING signaling pathway
Any process that stops, prevents or reduces the frequency, rate or extent of cGAS/STING signaling pathway.
Identifier: GO:0160049
Parent terms: is a negative regulation of cytoplasmic pattern recognition receptor signaling pathway
Regulates: negatively regulates cGAS/STING signaling pathway
